GABRA5
Homo sapiens, miEAA, miRTarBase mature

microRNAs (11):
hsa-miR-1238-3p hsa-miR-6792-5p hsa-miR-670-3p hsa-miR-4441 hsa-miR-4270 hsa-miR-5584-5p hsa-miR-4518 hsa-miR-211-3p hsa-miR-4503 hsa-miR-6754-5p hsa-miR-1266-5p
